GO term: positive regulation of hepatic stellate cell proliferation
Species: Mus musculus
Database: Gene Ontology annotations
Description: Any process that activates or increases the frequency, rate or extent of hepatic stellate cell proliferation.
Identifier: GO:1904899
Synonyms: positive regulation of hepatic perisinusoidal cell proliferation; positive regulation of Ito cell proliferation; positive regulation of perisinusoidal cell proliferation; up regulation of hepatic perisinusoidal cell proliferation; up regulation of hepatic stellate cell proliferation; up regulation of Ito cell proliferation
Parent terms: is a positive regulation of fibroblast proliferation; is a regulation of hepatic stellate cell proliferation
Regulates: positively regulates hepatic stellate cell proliferation
Aspect: biological process
Evidence codes: IEA electronic annotation; ISO sequence orthology

Genes annotated directly (5):
- Ddr2 (discoidin domain receptor family, member 2): involved in, ISO; IEA
- Myb (Myb proto-oncogene, transcription factor): involved in, ISO; IEA
- Mrtfa (myocardin related transcription factor A): involved in, ISO
- Pdgfb (platelet derived growth factor subunit B): involved in, ISO
- Dicer1 (dicer 1, ribonuclease type III): involved in, ISO
